Organism: Homo sapiens
Source: Harmonizome dataset Reactome Pathways 2024
Set type: pathway
Association: protein-pathway associations from curated pathways
Measurement: association by literature curation

Genes (27):
- CHMP2B (charged multivesicular body protein 2B)
- CHMP6 (charged multivesicular body protein 6)
- CASP4 (caspase 4)
- IL1B (interleukin 1 beta)
- BAX (BCL2 associated X, apoptosis regulator)
- IRF2 (interferon regulatory factor 2)
- GSDMD (gasdermin D)
- IRF1 (interferon regulatory factor 1)
- TP63 (tumor protein p63)
- IL18 (interleukin 18)
- CHMP4A (charged multivesicular body protein 4A)
- CHMP4C (charged multivesicular body protein 4C)
- TP53 (tumor protein p53)
- CASP1 (caspase 1)
- IL1A (interleukin 1 alpha)
- CASP3 (caspase 3)
- ELANE (elastase, neutrophil expressed)
- CHMP4B (charged multivesicular body protein 4B)
- BAK1 (BCL2 antagonist/killer 1)
- CHMP7 (charged multivesicular body protein 7)
- CHMP3 (charged multivesicular body protein 3)
- CASP5 (caspase 5)
- CYCS (cytochrome c, somatic)
- GSDME (gasdermin E)
- CHMP2A (charged multivesicular body protein 2A)
- HMGB1 (high mobility group box 1)
- GZMB (granzyme B)

Gene set: Pyroptosis
A caspase-1-dependent cell death subroutine that is associated with the generation of pyrogenic mediators such as IL-1beta and IL-18. (Gene Ontology, GO_0070269)
Link: https://reactome.org/PathwayBrowser/#/R-HSA-5620971
